# positive regulation of natural killer cell activation

Organism: Gallus gallus
Source: Gene Ontology annotations
Aspect: biological process
Evidence codes: IEA electronic annotation

Any process that activates or increases the frequency, rate or extent of natural killer cell activation.

Genes annotated directly (3):
- IL12B (interleukin 12B): involved in, IEA
- RASGRP1 (RAS guanyl releasing protein 1): involved in, IEA
- IL12A (interleukin 12A): involved in, IEA

Further genes annotated to more specific terms (2):
GAS6 PPP1R36

Identifier: GO:0032816
Synonyms: positive regulation of NK cell activation; up regulation of natural killer cell activation; up-regulation of natural killer cell activation; upregulation of natural killer cell activation
Parent terms: is a regulation of natural killer cell activation; is a positive regulation of lymphocyte activation
Regulates: positively regulates natural killer cell activation
Child terms with annotated genes: positive regulation of natural killer cell proliferation (1); positive regulation of natural killer cell differentiation (3)
